Organism: Homo sapiens
Source: Harmonizome dataset TargetScan Predicted Nonconserved microRNA Targets
Set type: microRNA
Association: target gene-microRNA associations predicted using nonconserved miRNA seed sequences
Measurement: association by computational motif search

Genes (136):
- KCNT1 (potassium sodium-activated channel subfamily T member 1)
- CDC26 (cell division cycle 26)
- MAJIN (membrane anchored junction protein)
- MYO19 (myosin XIX)
- DUSP2 (dual specificity phosphatase 2)
- ING5 (inhibitor of growth family member 5)
- POGK (pogo transposable element derived with KRAB domain)
- NUCB1 (nucleobindin 1)
- AKT1 (AKT serine/threonine kinase 1)
- LPP (LIM domain containing preferred translocation partner in lipoma)
- HAVCR2 (hepatitis A virus cellular receptor 2)
- SOX11 (SRY-box transcription factor 11)
- SLC28A1 (solute carrier family 28 member 1)
- TMEM203 (transmembrane protein 203)
- ANKRD9 (ankyrin repeat domain 9)
- IFNLR1 (interferon lambda receptor 1)
- DIABLO (diablo IAP-binding mitochondrial protein)
- KRT3 (keratin 3)
- ACOXL (acyl-CoA oxidase like)
- STX6 (syntaxin 6)
- ENGASE (endo-beta-N-acetylglucosaminidase)
- SF3B5 (splicing factor 3b subunit 5)
- CCNI2 (cyclin I family member 2)
- FAT1 (FAT atypical cadherin 1)
- ESPN (espin)
- PTPN14 (protein tyrosine phosphatase non-receptor type 14)
- RNF4 (ring finger protein 4)
- TMEM164 (transmembrane protein 164)
- FAM86C1P (family with sequence similarity 86 member C1, pseudogene)
- RAD51B (RAD51 paralog B)
- ZNF516 (zinc finger protein 516)
- CRHR1 (corticotropin releasing hormone receptor 1)
- SLC37A4 (solute carrier family 37 member 4)
- MYO3A (myosin IIIA)
- DTX3L (deltex E3 ubiquitin ligase 3L)
- WNT8B (Wnt family member 8B)
- SLC35H1 (solute carrier family 35 member H1)
- TSPAN4 (tetraspanin 4)
- MELTF (melanotransferrin)
- TMEM160 (transmembrane protein 160)
- SHISA7 (shisa family member 7)
- PMPCA (peptidase, mitochondrial processing subunit alpha)
- KISS1 (KiSS-1 metastasis suppressor)
- TLCD3B (TLC domain containing 3B)
- PCYOX1 (prenylcysteine oxidase 1)
- CD248 (CD248 molecule)
- VIPAS39 (VPS33B interacting protein, apical-basolateral polarity regulator, spe-39 homolog)
- PHLDA3 (pleckstrin homology like domain family A member 3)
- LINC02898 (long independently transcribed non-coding RNA 2898)
- HTR4 (5-hydroxytryptamine receptor 4)
- ZNF853 (zinc finger protein 853)
- PRDM15 (PR/SET domain 15)
- ENPP7 (ectonucleotide pyrophosphatase/phosphodiesterase 7)
- SEPHS1 (selenophosphate synthetase 1)
- EFNB2 (ephrin B2)
- F7 (coagulation factor VII)
- TNFRSF10C (TNF receptor superfamily member 10c)
- CACNG8 (calcium voltage-gated channel auxiliary subunit gamma 8)
- RUNX1 (RUNX family transcription factor 1)
- IYD (iodotyrosine deiodinase)
- C1QL4 (complement C1q like 4)
- GM2A (ganglioside GM2 activator)
- MED13L (mediator complex subunit 13L)
- SH3RF3 (SH3 domain containing ring finger 3)
- SENP1 (SUMO specific peptidase 1)
- ZFP30 (ZFP30 zinc finger protein)
- CYP4F8 (cytochrome P450 family 4 subfamily F member 8)
- CLDN3 (claudin 3)
- ACAP3 (ArfGAP with coiled-coil, ankyrin repeat and PH domains 3)
- RFLNA (refilin A)
- ANP32A (acidic nuclear phosphoprotein 32 family member A)
- ZNF664-RFLNA (ZNF664-RFLNA readthrough)
- GP5 (glycoprotein V platelet)
- ZFP41 (ZFP41 zinc finger protein)
- DCAF5 (DDB1 and CUL4 associated factor 5)
- RAX (retina and anterior neural fold homeobox)
- HHIPL1 (HHIP like 1)
- VANGL2 (VANGL planar cell polarity protein 2)
- PANK1 (pantothenate kinase 1)
- RTP1 (receptor transporter protein 1)
- ST3GAL4 (ST3 beta-galactoside alpha-2,3-sialyltransferase 4)
- EXPH5 (exophilin 5)
- CLUH (CLUH binding protein of NUMT mRNA)
- RPL32 (ribosomal protein L32)
- TMC5 (transmembrane channel like 5)
- SLCO3A1 (solute carrier organic anion transporter family member 3A1)
- NEK9 (NIMA related kinase 9)
- TRANK1 (tetratricopeptide repeat and ankyrin repeat containing 1)
- SNX22 (sorting nexin 22)
- NRF1 (nuclear respiratory factor 1)
- VBP1 (VHL binding protein 1)
- KLF8 (KLF transcription factor 8)
- TEPSIN (TEPSIN adaptor related protein complex 4 accessory protein)
- FADD (Fas associated via death domain)
- MYO16 (myosin XVI)
- KCNK15 (potassium two pore domain channel subfamily K member 15)
- SLC26A8 (solute carrier family 26 member 8)
- LYPD3 (LY6/PLAUR domain containing 3)
- PHLDA2 (pleckstrin homology like domain family A member 2)
- C12orf76 (chromosome 12 open reading frame 76)
- TUBB2B (tubulin beta 2B class IIb)
- SP1 (Sp1 transcription factor)
- SH3BGRL2 (SH3 domain binding glutamate rich protein like 2)
- TMOD4 (tropomodulin 4)
- DLX1 (distal-less homeobox 1)
- C6orf132 (chromosome 6 open reading frame 132)
- SPATA3 (spermatogenesis associated 3)
- C15orf40 (chromosome 15 open reading frame 40)
- WDR55 (WD repeat domain 55)
- HOXD11 (homeobox D11)
- TMPRSS7 (transmembrane serine protease 7)
- GABBR2 (gamma-aminobutyric acid type B receptor subunit 2)
- MITF (melanocyte inducing transcription factor)
- OTX1 (orthodenticle homeobox 1)
- GCK (glucokinase)
- TAPBP (TAP binding protein)
- ZNF689 (zinc finger protein 689)
- CHD8 (chromodomain helicase DNA binding protein 8)
- TNFAIP2 (TNF alpha induced protein 2)
- RNF141 (ring finger protein 141)
- STN1 (STN1 subunit of CST complex)
- NPHP4 (nephrocystin 4)
- UBOX5 (U-box domain containing 5)
- ZNF575 (zinc finger protein 575)
- PITX1 (paired like homeodomain 1)
- TTC9 (tetratricopeptide repeat domain 9)
- TCEANC2 (transcription elongation factor A N-terminal and central domain containing 2)
- DNM1 (dynamin 1)
- RNF152 (ring finger protein 152)
- TSPAN17 (tetraspanin 17)
- HS1BP3 (HCLS1 binding protein 3)
- TBCD (tubulin folding cofactor D)
- COPS7B (COP9 signalosome subunit 7B)
- BORCS8 (BLOC-1 related complex subunit 8)
- DSG3 (desmoglein 3)
- AMMECR1 (AMMECR nuclear protein 1)

Set: hsa-miR-4738-5p
Link: http://www.targetscan.org/cgi-bin/targetscan/vert_70/targetscan.cgi?mirg=hsa-miR-4738-5p
